microRNA set: embryonic limb morphogenesis
Species: Mus musculus
Database: miEAA, miRPathDB GO Biological process mature

microRNAs (9):
- mmu-miR-135a-5p
- mmu-miR-511-5p
- mmu-miR-582-5p
- mmu-miR-135b-5p
- mmu-miR-449b
- mmu-miR-23b-3p
- mmu-miR-449c-5p
- mmu-miR-532-5p
- mmu-miR-23a-3p
